# Other acquired musculoskeletal deformity

Organism: Homo sapiens
Source: Enrichr library PheWeb 2019
Set type: genes mapped to variants associated with a trait
Resource: http://pheweb.sph.umich.edu/

Genes (20):
AC005008.2, AC187652.1, ANKRD50, ATP11B, CACNG7, COXFA4, CRLF2, CTD-2215E18.1, DMRTA2, FSAF1, IFNLR1, IK, MYO18B, NPHP4, PDE6A, RPL10L, SEMA5A, SLC26A2, SLITRK3, TRIM67
